Organism: Xenopus tropicalis
Source: Gene Ontology annotations
Aspect: biological process
Evidence codes: IEA electronic annotation

Genes annotated directly (2):
- ormdl1 (ORMDL sphingolipid biosynthesis regulator 1): acts upstream of or within, IEA
- ormdl2 (ORMDL sphingolipid biosynthesis regulator 2): acts upstream of or within, IEA

Further genes annotated to more specific terms (1):
pla2g6

GO term: regulation of ceramide biosynthetic process
Any process that modulates the frequency, rate or extent of a ceramide biosynthetic process.
Identifier: GO:2000303
Synonyms: regulation of ceramide anabolism; regulation of ceramide biosynthesis; regulation of ceramide formation; regulation of ceramide synthesis
Parent terms: is a regulation of sphingolipid biosynthetic process
Regulates: regulates ceramide biosynthetic process
Child terms with annotated genes: positive regulation of ceramide biosynthetic process (1)
